Organism: Caenorhabditis elegans
Source: Alliance of Genome Resources disease annotations
Evidence codes: IEA electronic annotation

Associated genes (1):
- vab-10 (Calponin-homology (CH) domain-containing protein;GAR domain-containing protein;Microtubule-actin cross-linking factor 1;Nesprin-1;Spectrin beta chain): implicated via orthology, IEA based on DST (Hsa), Dst (Mmu)

Disease: hereditary sensory and autonomic neuropathy type 6
A hereditary sensory and autonomic neuropathy characterized by neonatal hypotonia, respiratory and feeding difficulties, impaired psychomotor development, and autonomic abnormalities that has material basis in homozygous or compound heterozygous in the DST gene on chromosome 6p12.
Identifier: DOID:0070151
Synonyms: hereditary sensory and autonomic neuropathy, type VI; HSAN6; HSAN VI
Parent terms: is a hereditary sensory and autonomic neuropathy; is a autosomal recessive disease
